Organism: Caenorhabditis elegans
Source: WormEnrichr library GO Biological Process AutoRIF
Set type: genes linked to the term through PubMed papers that mention both

Genes (17):
- acr-16 (Acetylcholine receptor subunit alpha-type acr-16)
- acr-18 (AcetylCholine Receptor)
- ckk-1 (Calcium/calmodulin-dependent protein kinase kinase)
- cmk-1 (Calcium/calmodulin-dependent protein kinase type 1)
- crh-1 (CREB homolog crh-1)
- daf-16 (Forkhead box protein O)
- eat-4 (Major facilitator superfamily (MFS) profile domain-containing protein;putative vesicular glutamate transporter eat-4)
- emb-27 (Cell division cycle protein 16 homolog)
- F46C5.9 (WD_REPEATS_REGION domain-containing protein)
- glr-1 (Glutamate receptor 1)
- gpa-3 (Guanine nucleotide-binding protein alpha-3 subunit)
- nlp-1 (Neuropeptide-like protein 1)
- nlp-9 (Neuropeptide-Like Protein)
- npr-18 (Neuropeptide receptor 18)
- rgs-3 (RGS domain-containing protein;Regulator of G-protein signaling rgs-3)
- unc-29 (Acetylcholine receptor subunit beta-type unc-29)
- unc-43 (Calcium/calmodulin-dependent protein kinase II association-domain domain-containing protein;Calcium/calmodulin-dependent protein kinase type II)

Gene set: regulation of synaptic transmission, glutamatergic (GO:0051966)
